positive regulation of hydrolase activity (GO:0051345)
Caenorhabditis elegans, WormEnrichr library GO Biological Process GeneRIF Predicted zscore

Set type: genes predicted for the term from their co-expression with genes already linked to it

Genes (200):
acl-8, acly-2, aco-2, acs-13, acs-19, acs-4, agef-1, ani-2, atp-1, bath-40, bre-3, bris-1, C01F1.6, C10G11.6, C13B4.1, C14B1.7, C27D9.1, C32F10.8, C34B4.2, cars-1, cbd-1, cct-2, cct-7, cdap-2, cdc-48.1,
cgh-1, chc-1, chs-1, clk-2, clu-1, cnt-1, copb-1, copb-2, cpb-1, cpg-4, cra-1, csr-1, cul-3, cyld-1, D1044.6, dab-1, dagl-2, dbn-1, dcaf-1, dhhc-7, dlat-1, dock-11, dpf-5, ears-1, eat-6,
eelo-2, efr-3, egg-6, ego-2, erm-1, F22G12.4, F23H11.2, F41H10.3, F44E7.4, F45F2.10, F54E12.2, F55A11.7, farl-11, fask-1, fbf-2, fln-1, gcn-1, gdh-1, gex-3, gfat-1, gfat-2, gla-3, gldi-2, glh-2, gly-10,
gmps-1, gpdh-3, gpi-1, gsy-1, gtbp-1, gyf-1, hipr-1, hpo-27, hpo-40, hrde-1, hsp-1, hsp-6, hum-1, hum-2, hxk-2, ikke-1, ilcr-2, imph-1, inpp-4B, ints-2, ipla-1, K11H3.4, K11H3.8, K12D12.5, kars-1,
kdin-1, larp-1, lin-41, lin-45, lip-1, lrpr-1, M01B12.4, M01F1.4, marc-6, mars-1, mma-1, mrp-4, mrp-7, mtm-10, nhl-2, nkcc-1, npp-12, npp-9, nprt-1, nte-1, ogdh-1, pad-1, parp-1, pdzd-8, pifk-1A,
pipp-4P, pitr-1, pld-1, plk-3, pms-2, pod-1, pph-5, ppm-1.A, prel-3, psme-4, ptc-1, ptpn-22, puf-3, puf-5, puf-8, pygl-1, R10H10.7, R148.3, rabx-5, rack-1, rle-1, rme-1, rme-2, rme-8, rml-1,
rpl-4, rpn-1, rps-4, rskn-1, rtel-1, scav-2, scpl-1, sec-16A.1, sec-23, sec-24.1, sel-5, skn-1, slmp-1, sqv-5, suco-1, T04A8.7, T05H10.1, T09F3.2, T11G6.5, T14B4.1, T23B12.6, T23B5.3, tars-1, tat-3, tat-5,
tcc-1, trpp-8, tsg-101, tsn-1, uba-1, ubxn-3, vacl-14, vha-7, vps-35, vps-54, vps-8, wago-4, wrn-1, xnd-1, Y39A1A.22, Y41D4A.4, Y41D4B.4, Y54E2A.4, Y55B1AR.2, Y56A3A.16, Y59A8B.21, Y65A5A.2, ZK688.5, zyg-8, zyg-9
